Organism: Homo sapiens
Source: miEAA, GO Annotations indirect mature

microRNAs (5):
- hsa-miR-27a-3p
- hsa-miR-27b-3p
- hsa-miR-423-5p
- hsa-miR-7-5p
- hsa-miR-877-3p

microRNA set: regulation of protein processing (GO:0070613)
